# exonucleolytic trimming to generate mature 3'-end of 5.8S rRNA from tricistronic rRNA transcript (SSU-rRNA, 5.8S rRNA, LSU-rRNA)

Organism: Danio rerio
Source: Gene Ontology annotations
Aspect: biological process
Evidence codes: IBA biological aspect of ancestor; IEA electronic annotation; IMP mutant phenotype

Exonucleolytic digestion of a pre-rRNA molecule to generate the mature 3'-end of a 5.8S rRNA molecule derived from an originally tricistronic pre-rRNA transcript that contained the Small Subunit (SSU) rRNA, the 5.8S rRNA, and the Large Subunit (LSU) rRNA in that order from 5' to 3' along the primary transcript.

Genes annotated directly (5):
- gnl3 (G protein nucleolar 3): acts upstream of or within, IMP PMID:24211311
- exosc10 (exosome component 10): involved in, IEA; IBA
- exosc9 (exosome component 9): involved in, IBA
- exosc2 (exosome component 2): involved in, IBA
- exosc1 (exosome component 1): involved in, IBA

Identifier: GO:0000467
Parent terms: is a rRNA 3'-end processing; part of maturation of 5.8S rRNA from tricistronic rRNA transcript (SSU-rRNA, 5.8S rRNA, LSU-rRNA)
